spinocerebellar ataxia 12
Danio rerio, Alliance of Genome Resources disease annotations

An autosomal dominant cerebellar ataxia that is characterized by minor ataxia and intention tremor, has material basis in CAG expansion of the PPP2R2B gene.

Identifier: DOID:0050962
Synonyms: PPP2R2B-related condition; PPP2R2B-related disorder; SCA12; spinocerebellar ataxia type 12
Parent terms: is a autosomal dominant cerebellar ataxia
Evidence codes: IEA electronic annotation

Associated genes (2):
- ppp2r2ba (protein phosphatase 2, regulatory subunit B, beta a): implicated via orthology, IEA based on PPP2R2B (Hsa)
- ppp2r2bb (protein phosphatase 2, regulatory subunit B, beta b): implicated via orthology, IEA based on PPP2R2B (Hsa)
